# DG(22:0/0:0/18:1n7)

Organism: Homo sapiens
Source: Harmonizome dataset HMDB Metabolites of Enzymes
Set type: metabolite
Association: protein-metabolite associations by manual literature curation
Measurement: association by literature curation

Genes (108):
- AGK (acylglycerol kinase)
- AKAP13 (A-kinase anchoring protein 13)
- ARAF (A-Raf proto-oncogene, serine/threonine kinase)
- ARHGAP29 (Rho GTPase activating protein 29)
- ARHGAP45 (Rho GTPase activating protein 45)
- ARHGEF2 (Rho/Rac guanine nucleotide exchange factor 2)
- ARHGEF28 (Rho guanine nucleotide exchange factor 28)
- AWAT1 (acyl-CoA wax alcohol acyltransferase 1)
- AWAT2 (acyl-CoA wax alcohol acyltransferase 2)
- BRAF (B-Raf proto-oncogene, serine/threonine kinase)
- CDC42BPA (CDC42 binding protein kinase alpha)
- CDC42BPB (CDC42 binding protein kinase beta)
- CDC42BPG (CDC42 binding protein kinase gamma)
- CDIPT (CDP-diacylglycerol--inositol 3-phosphatidyltransferase)
- CDS1 (CDP-diacylglycerol synthase 1)
- CDS2 (CDP-diacylglycerol synthase 2)
- CEL (carboxyl ester lipase)
- CHPT1 (choline phosphotransferase 1)
- CIT (citron rho-interacting serine/threonine kinase)
- DAGLA (diacylglycerol lipase alpha)
- DAGLB (diacylglycerol lipase beta)
- DEF8 (differentially expressed in FDCP 8 homolog)
- DGAT1 (diacylglycerol O-acyltransferase 1)
- DGAT2 (diacylglycerol O-acyltransferase 2)
- DGAT2L6 (diacylglycerol O-acyltransferase 2 like 6)
- DGKA (diacylglycerol kinase alpha)
- DGKB (diacylglycerol kinase beta)
- DGKD (diacylglycerol kinase delta)
- DGKE (diacylglycerol kinase epsilon)
- DGKG (diacylglycerol kinase gamma)
- DGKH (diacylglycerol kinase eta)
- DGKI (diacylglycerol kinase iota)
- DGKK (diacylglycerol kinase kappa)
- DGKQ (diacylglycerol kinase theta)
- GAL3ST1 (galactose-3-O-sulfotransferase 1)
- GMIP (GEM interacting protein)
- KSR1 (kinase suppressor of ras 1)
- KSR2 (kinase suppressor of ras 2)
- LIPC (lipase C, hepatic type)
- LIPE (lipase E, hormone sensitive type)
- LIPF (lipase F, gastric type)
- LIPG (lipase G, endothelial type)
- LPL (lipoprotein lipase)
- MOGAT1 (monoacylglycerol O-acyltransferase 1)
- MOGAT2 (monoacylglycerol O-acyltransferase 2)
- MOGAT3 (monoacylglycerol O-acyltransferase 3)
- MYO9B (myosin IXB)
- PCYT1A (phosphate cytidylyltransferase 1A, choline)
- PGS1 (phosphatidylglycerophosphate synthase 1)
- PITPNM1 (phosphatidylinositol transfer protein membrane associated 1)
- PLCB1 (phospholipase C beta 1)
- PLCB2 (phospholipase C beta 2)
- PLCB3 (phospholipase C beta 3)
- PLCB4 (phospholipase C beta 4)
- PLCD1 (phospholipase C delta 1)
- PLCD3 (phospholipase C delta 3)
- PLCD4 (phospholipase C delta 4)
- PLCE1 (phospholipase C epsilon 1)
- PLCG1 (phospholipase C gamma 1)
- PLCG2 (phospholipase C gamma 2)
- PLCH1 (phospholipase C eta 1)
- PLCH2 (phospholipase C eta 2)
- PLCZ1 (phospholipase C zeta 1)
- PLEKHM1 (pleckstrin homology and RUN domain containing M1)
- PLEKHM3 (pleckstrin homology domain containing M3)
- PLPP1 (phospholipid phosphatase 1)
- PLPP2 (phospholipid phosphatase 2)
- PLPP3 (phospholipid phosphatase 3)
- PNLIP (pancreatic lipase)
- PNLIPRP1 (pancreatic lipase related protein 1)
- PNLIPRP2 (pancreatic lipase related protein 2 (gene/pseudogene))
- PNLIPRP3 (pancreatic lipase related protein 3)
- PNPLA2 (patatin like domain 2, triacylglycerol lipase)
- PNPLA3 (patatin like domain 3, 1-acylglycerol-3-phosphate O-acyltransferase)
- PNPLA4 (patatin like domain 4, phospholipase and triacylglycerol lipase)
- PRKCA (protein kinase C alpha)
- PRKCB (protein kinase C beta)
- PRKCD (protein kinase C delta)
- PRKCE (protein kinase C epsilon)
- PRKCG (protein kinase C gamma)
- PRKCH (protein kinase C eta)
- PRKCI (protein kinase C iota)
- PRKCQ (protein kinase C theta)
- PRKCZ (protein kinase C zeta)
- PRKD1 (protein kinase D1)
- PRKD2 (protein kinase D2)
- PRKD3 (protein kinase D3)
- RAF1 (Raf-1 proto-oncogene, serine/threonine kinase)
- RAPGEF2 (Rap guanine nucleotide exchange factor 2)
- RASGRP1 (RAS guanyl releasing protein 1)
- RASGRP2 (RAS guanyl releasing protein 2)
- RASGRP4 (RAS guanyl releasing protein 4)
- RASSF1 (Ras association domain family member 1)
- ROCK1 (Rho associated coiled-coil containing protein kinase 1)
- ROCK2 (Rho associated coiled-coil containing protein kinase 2)
- SGMS1 (sphingomyelin synthase 1)
- SGMS2 (sphingomyelin synthase 2)
- SLC27A1 (solute carrier family 27 member 1)
- STAC3 (SH3 and cysteine rich domain 3)
- TNS2 (tensin 2)
- TRPC3 (transient receptor potential cation channel subfamily C member 3)
- TRPC6 (transient receptor potential cation channel subfamily C member 6)
- TRPC7 (transient receptor potential cation channel subfamily C member 7)
- UNC13A (unc-13 homolog A)
- UNC13B (unc-13 homolog B)
- UNC13C (unc-13 homolog C)
- VAV2 (vav guanine nucleotide exchange factor 2)
- VAV3 (vav guanine nucleotide exchange factor 3)

Link: http://www.hmdb.ca/metabolites/HMDB56091
